# erythrokeratodermia variabilis

Organism: Danio rerio
Source: Alliance of Genome Resources disease annotations
Evidence codes: IEA electronic annotation

A skin disease that is characterized by areas of sharply demarcated, brown hyperkeratosis and has material basis in mutations in genes encoding for connexin channels proteins in the epidermis.

Associated genes (6):
- gja1a (gap junction protein alpha 1a): implicated via orthology, IEA based on GJA1 (Hsa)
- gja1b (gap junction protein alpha 1b): implicated via orthology, IEA based on GJA1 (Hsa)
- gjb10 (gap junction protein beta 10): implicated via orthology, IEA based on GJB4 (Hsa)
- gjb3 (gap junction protein beta 3): implicated via orthology, IEA based on GJB3 (Hsa), Gjb3 (Mmu)
- gjb9b (gap junction protein beta 9b): implicated via orthology, IEA based on GJB4 (Hsa)
- perp (p53 apoptosis effector related to pmp22): implicated via orthology, IEA based on PERP (Hsa)

Further genes annotated to more specific terms (6):
- trpm4b.2 (transient receptor potential cation channel, subfamily M, member 4b, transient receptor potential cation channel, subfamily M, member 4b, tandem duplicate 2)
- zgc:136930 (zgc:136930)
- trpm4a (transient receptor potential cation channel, subfamily M, member 4a)
- trpm4b.1 (transient receptor potential cation channel, subfamily M, member 4b, tandem duplicate 1)
- ap1s1 (adaptor related protein complex 1 subunit sigma 1)
- kdsr (3-ketodihydrosphingosine reductase)

Identifier: DOID:0050467
Synonyms: EKV; EKVP; erythro et keratodermia variabilis; erythrokeratodermia figurata variabilis; erythrokeratodermia variabilis et progressiva; Mendes De Costa syndrome
Parent terms: is a monogenic disease; is a keratosis; is a Erythema; is a Genetic Skin Diseases
Child terms with annotated genes: MEDNIK syndrome (1); erythrokeratodermia variabilis et progressiva 2 (2); erythrokeratodermia variabilis et progressiva 3 (2); erythrokeratodermia variabilis et progressiva 4 (1); erythrokeratodermia variabilis et progressiva 5 (1); erythrokeratodermia variabilis et progressiva 6 (3); erythrokeratodermia variabilis et progressiva 1 (1)
